GO term: NAD+ binding
Species: Escherichia coli K-12
Database: Gene Ontology annotations
Description: Binding to the oxidized form, NAD, of nicotinamide adenine dinucleotide, a coenzyme involved in many redox and biosynthetic reactions.
Identifier: GO:0070403
Synonyms: NAD (oxidized) binding; oxidized NAD binding; oxidized nicotinamide adenine dinucleotide binding
Parent terms: is a anion binding; is a NAD binding
Aspect: molecular function
Evidence codes: IDA direct assay; IEA electronic annotation; IMP mutant phenotype; ISS sequence or structural similarity; NAS non-traceable author statement

Genes annotated directly (8):
- melA (alpha-galactosidase): enables, IDA PMID:5543331
- thrA (fused aspartate kinase/homoserine dehydrogenase 1): enables, ISS
- metL (fused aspartate kinase/homoserine dehydrogenase 2): enables, ISS
- galE (UDP-glucose 4-epimerase): enables, IDA PMID:14235524; IDA PMID:8652544
- aroB (3-dehydroquinate synthase): enables, IDA PMID:2514789
- arnA (fused UDP-4-amino-4-deoxy-L-arabinose formyltransferase/UDP-glucuronate dehydrogenase): enables, IDA PMID:23072385
- serA (phosphoglycerate dehydrogenase): enables, IDA PMID:29494135
- ligA (DNA ligase): enables, IMP PMID:11781321

Genes annotated directly: enables, IEA (5):
- fadJ (multifunctional 3-hydroxyacyl-CoA dehydrogenase/3-hydroxyacyl-CoA epimerase/enoyl-CoA hydratase FadJ)
- fadB (multifunctional enoyl-CoA hydratase, 3-hydroxyacyl-CoA epimerase, Delta(3)-cis- Delta(2)-trans-enoyl-CoA isomerase, L-3-hydroxyacyl-CoA dehydrogenase)
- yiaK (2,3-diketo-L-gulonate reductase)
- tyrA (fused chorismate mutase/prephenate dehydrogenase)
- paaH (3-hydroxyadipyl-CoA dehydrogenase)

Complexes and other annotated entities (2):
- Formate hydrogenlyase-H/Hydrogenase-3 complex: enables, IDA PMID:25157147
- Formate hydrogenlyase-H/Hydrogenase-4 complex: enables, NAS PMID:22771922
